GO term: CMP-keto-3-deoxy-D-manno-octulosonic acid biosynthetic process
Species: Rattus norvegicus
Database: Gene Ontology annotations
Description: The chemical reactions and pathways resulting in the formation of CMP-keto-3-deoxy-D-manno-octulosonic acid, a substance composed of the acidic sugar 3-deoxy-D-manno-octulosonic acid in glycosidic linkage with cytidine monophosphate.
Identifier: GO:0033468
Synonyms: CMP-KDO biosynthesis; CMP-KDO biosynthetic process; CMP-keto-3-deoxy-D-manno-octulosonic acid anabolism; CMP-keto-3-deoxy-D-manno-octulosonic acid biosynthesis; CMP-keto-3-deoxy-D-manno-octulosonic acid formation; CMP-keto-3-deoxy-D-manno-octulosonic acid synthesis
Parent terms: is a nucleotide-sugar biosynthetic process
Aspect: biological process
Evidence codes: ISS sequence or structural similarity

Genes annotated directly (1):
- Cmas (cytidine monophosphate N-acetylneuraminic acid synthetase): involved in, ISS
